Organism: Homo sapiens
Source: TFLink, small-scale evidence

Targets (7):
- TERT (telomerase reverse transcriptase): inferred by curator [TRRUST]; PMID 20686504, 29087512
- KRT10 (keratin 10): inferred by curator [TRRUST]; PMID 11435435, 29087512
- VIM (vimentin): inferred by curator [TRRUST]; PMID 29087512, 11742062
- IVL (involucrin): inferred by curator [TRRUST]; PMID 11435435, 29087512
- CDH1 (cadherin 1): inferred by curator [TRRUST]; PMID 29087512, 11742062
- TGM1 (transglutaminase 1): inferred by curator [TRED]; PMID 17202159
- FZR1 (fizzy and cell division cycle 20 related 1): chromatin immunoprecipitation assay, inferred by curator [GTRD, TRRUST]; PMID 29087512, 27924024, 11742062

Transcription factor: HOXA7 (homeobox A7)
